Neural stem cell, Prefrontal cortex
Homo sapiens, CellMarker 2.0

Cell Ontology: CL:0000047
Papers: Regulation of prefrontal patterning and connectivity by retinoic acid. Nature 2021 (PMID 34599305)
Tissue: Prefrontal cortex
Condition: normal

Marker genes (2):
- SOX2 (SRY-box transcription factor 2): experiment (PMID 34599305)
- PAX6 (paired box 6): experiment (PMID 34599305)
